PRDM15 (PR/SET domain 15)
Homo sapiens, ChEA3 tissue library, urinary

Content: genes co-expressed with the factor in samples of this tissue

Co-expressed genes (300):
SETD4, PKNOX1, KCNE1, DIP2A, LCA5L, C21orf140, TMPRSS3, GAPDHP16, SSR4P1, DNAJC28, POLR2CP1, VPS26C, DOP1B, ITSN1, DSCAM, DSTNP1, DSCR8, USP25, PIGP, AP000295.9, IGSF5, GRIK1, SYNJ1, USP16, LOC102723475,
DYRK1A, AP000322.53, CH507-396I9.3, EPCIP, CH507-9B2.9, RBMX2P1, UBASH3A, CH507-9B2.1, BACH1, TRAPPC10, RWDD2B, MAP3K7CL, RSPH1, TRPM2, SNX19P3, IL10RB, LRRC3, CLDN14, ABCG1, AP000275.65, IFNAR2, SMIM11, HEMK2, HLCS, HUNK,
NCAM2, EVA1C, LTN1, KCNE2, SLC5A3, OLIG1, AP001506.1, S100B, YBEY, FAM3B, SH3BGR, KRTAP26-1, KRTAP27-1, PCBP3, RBM11, TCP10L, WDR4, RBPMSLP, SMIM11B, ICOSLG, IFNAR1, HSF2BP, ADARB1, MCM3AP, CHODL,
JAM2, PDE9A, CH507-9B2.5, MORC3, EXOSC3, SRSF9P1, MTRES1, RPSAP64, LLPHP2, C2CD2, TMEM50B, KRTAP13-6P, SIM2, SOD1P3, C21orf91, POFUT2, UMODL1, RPL12P9, PRMT2, CH507-9B2.4, BRWD1, TTC3P1, TIMM9P2, MSANTD2, RP11-432N13.2,
RIMKLBP1, TEKT4P2, SPATA20P1, URB1, METTL21AP1, MRPL39, GAPDHP14, GET1, ETS2, IFNGR2, RP11-305O4.2, FDX1P2, PDXK, RPS26P4, ATP5MFP1, PCP4, CBR3, EXOSC3P1, RP11-252I14.2, DNMT3L, BACE2, PCBP2P1, BTF3P12, RPL18AP2, HMGN1P2,
DONSON, RIPPLY3, NEK4P1, CCT8P1, CYYR1, CLIC6, SON, SCAF4, PAXBP1, SPATC1L, AGPAT3, RPS26P5, AL354822.1, RNGTTP1, AF121897.4, HSPA13, PSMG1, SNRPGP4, AF165138.7, NCSTNP1, MEMO1, NRIP1, USF1P1, AP000275.64, SLC19A1,
MTCYBP21, ANKRD34C, MIS18A, PCNT, TEKT4, ITGB2, UBE2G2, MAPK6P3, ZBTB21, RPS5P2, C21orf58, AL356585.1, AL356585.2, MRPL51P2, RPS9P1, AIRE, AC004022.8, GABPA, NDE1P2, BTG3, RP11-2H8.3, RP11-382J24.2, RP11-63A23.2, FBXW11P1, ERLEC1P1,
TMPRSS2, HMGN1P36, BP-2171C21.6, TIAM1, RP11-51E20.1, BTF3P6, PWP2, OLIG2, CBR1, SLC25A15P5, ERG, RIMKLBP2, CRYZL1, SUMO3, KRTAP22-2, SLX9, DPRXP5, RP11-718M20.5, RPL3P1, THUMPD1P1, VDAC2P1, FBXW11, H2AZP1, BP-21201H5.1, RP11-438N5.2,
CHAF1B, CFAP410, RRP1, KRTAP20-1, AP000563.2, PSMD4P1, SLC37A1, KRTAP19-8, KCNJ15, RP11-139E19.2, SNRPGP13, DSCR4, ABCC13, CLDN8, NLK, PODNL1, H2AZP3, RPS20P1, RPL34P3, TCP10L3, TMEM97P1, MAPK6P2, MRAP, CFAP298, AP001425.14,
KRTAP11-1, TCP10L2, AC019181.3, TSPEAR, MYL6P1, TPTE, EIF4A1P8, MTND5P1, RP11-454L9.2, SLC6A6P1, ZNF299P, RPL23P2, GATD3, RNF6P1, SNTN, MTND6P21, PTTG1IP, KRTAP6-3, KRTAP20-4, RPS5P3, U2AF1, KRTAP6-1, KRTAP25-1, KRTAP19-6, RP11-520B13.8,
KRTAP20-3, KRTAP7-1, TUBA3C, KRTAP8-2P, RPL37P4, TUBAP1, KRTAP24-1, KRTAP20-2, H2AZP4, CH507-9B2.3, POLR2C, KRTAP21-3, AP000244.11, H2BC1, ADAMTS5, SAMSN1, RPS20P4, PPM1D, PRM1, RIMKLB, DEFB123, KRTAP13-1, BX072566.1, PPP1R2P2, RPL39P40,
THUMPD1, TIMM9, HMGN1P3, TNP1, LOC102724594, CFL1P1, AL662852.1, AL929561.1, BX248413.1, CR388407.1, CR547123.1, CR933783.1, CETN1, CYCSP41, BNIP3P37, RCAN1, LIPI, RP11-340I6.6, RPL37P3, POM121L10P, RUNX1, MRPS6, TEX44, CDK4P1, POTEB3
